GO term: cell-cell adhesion involved in synapse maturation
Species: Rattus norvegicus
Database: Gene Ontology annotations
Description: The attachment of the pre-synaptic cell to the post-synaptic cell via adhesion molecules that contributes to synapse maturation.
Identifier: GO:0090125
Synonyms: trans-synaptic adhesion
Parent terms: is a cell-cell adhesion; part of synapse maturation
Aspect: biological process
Evidence codes: NAS non-traceable author statement

Genes annotated directly (1):
- Nlgn1 (neuroligin 1): involved in, NAS PMID:16242404

Complexes and other annotated entities (2):
- NLGN1(-SSA-SSB) - NRXN1-beta(-SS4) complex: involved in, NAS PMID:16242404
- NLGN1(+SSA+SSB) - NRXN1-beta(-SS4) complex: involved in, NAS PMID:16242404
